# acne

Organism: Xenopus tropicalis
Source: Alliance of Genome Resources disease annotations
Evidence codes: IEA electronic annotation

A sebaceous gland disease characterized by areas of blackheads, whiteheads, pimples, greasy skin, and possibly scarring.

Associated genes (10):
- cat (catalase, gene 1): marker via orthology, IEA based on CAT (Hsa)
- cat.2 (catalase, gene 2): marker via orthology, IEA based on CAT (Hsa)
- cat.3 (catalase, gene 3): marker via orthology, IEA based on CAT (Hsa)
- igf1 (insulin like growth factor 1): implicated via orthology, IEA based on IGF1 (Hsa)
- il4r (interleukin 4 receptor): implicated via orthology, IEA based on IL4R (Hsa)
- LOC100485927 (toll-like receptor 2 type-2): marker via orthology, IEA based on TLR2 (Hsa) | implicated via orthology, IEA based on TLR2 (Hsa)
- LOC105948365 (uncharacterized LOC105948365): implicated via orthology, IEA based on IL4R (Hsa)
- tlr2 (toll like receptor 2): implicated via orthology, IEA based on TLR2 (Hsa) | marker via orthology, IEA based on TLR2 (Hsa)
- tnf (tumor necrosis factor): implicated via orthology, IEA based on TNF (Hsa)
- tnfrsf1a (TNF receptor superfamily member 1A): implicated via orthology, IEA based on TNFRSF1A (Hsa)

Further genes annotated to more specific terms (1):
pstpip1

Identifier: DOID:6543
Synonyms: acne varioliformis; acne vulgaris; frontalis acne
Parent terms: is a Acneiform Eruptions; is a sebaceous gland disease
Child terms with annotated genes: PAPA syndrome (1)
